morphogenesis of embryonic epithelium
Rattus norvegicus, Gene Ontology annotations

The process in which the anatomical structures of embryonic epithelia are generated and organized.

Identifier: GO:0016331
Parent terms: is a morphogenesis of an epithelium; is a embryonic morphogenesis
Child terms with annotated genes: embryonic epithelial tube formation (152); neural plate morphogenesis (10); neural fold formation (9); optic cup morphogenesis involved in camera-type eye development (7); establishment or maintenance of polarity of embryonic epithelium (3); anterior neuropore closure (2); neuropore closure (2); primary lung bud formation (2); prostatic bud formation (4); mammary gland bud formation (2)
Aspect: biological process
Evidence codes: IBA biological aspect of ancestor; IEA electronic annotation; ISO sequence orthology; ISS sequence or structural similarity

Genes annotated directly (2):
- Kdf1 (keratinocyte differentiation factor 1): involved in, ISS; IEA; ISO
- Tbx18 (T-box transcription factor 18): acts upstream of or within, ISO | involved in, IBA

Genes annotated directly: acts upstream of or within, ISO (11):
- Tgfb1i1 (transforming growth factor beta 1 induced transcript 1)
- Pdx1 (pancreatic and duodenal homeobox 1)
- Aldh1a2 (aldehyde dehydrogenase 1 family, member A2)
- Pcdh8 (protocadherin 8)
- Grsf1 (G-rich RNA sequence binding factor 1)
- Vegfc (vascular endothelial growth factor C)
- Fgfr2 (fibroblast growth factor receptor 2)
- Scrib (scribble planar cell polarity protein)
- Ctnnb1 (catenin beta 1)
- Lama5 (laminin subunit alpha 5)
- Jag2 (jagged canonical Notch ligand 2)

Further genes annotated to more specific terms (167):
Abl1 Abl2 Adm Aldh1a1 Aldh1a3 Alx1 Apaf1 Arhgap35 Arid1a Bbs4 Bcl10 Bmp4 Bmp5 Bmp7 Brd2 Brpf1 Casp3 Casp8 Cc2d2a Cdk20 Cecr2 Celsr1 Cfl1 Cited2 Cobl
Coq7 Cthrc1 Deaf1 Dlc1 Dvl1 Dvl2 Enah Epb41l5 Fgf10 Fgf8 Folr1 Fuz Fzd3 Fzd6 Gata3 Gatad2a Gdf7 Gdnf Gli2 Glmn Grem1 Grhl2 Grhl3 Hand1 Hectd1
Hes5 Hhex Hif1a Hnf1b Hs2st1 Htt Ift122 Ift172 Ift38 Ift52 Ift57 Ipmk Irx1 Irx2 Irx3 Kat2a Kdm2a Kdm2b Kdm6a Kif20b Lhx2 Lias Llgl2 Lmo4 Lrp2
Lrp6 Luzp1 Map3k7 Med12 Mib1 Mir216a Mir216b Mir217 Mks1 Mthfd1 Mthfd1-ps1 Mthfd1l Mthfr Nckap1 Nodal Nog Nup50 Opa1 Osr1 Ovol2 Pals1 Pax2 Pax3 Pax8 Pfn1
Phactr4 Plxnb2 Prickle1 Prkaca Prkacb Ptch1 Ptk7 Rab23 Rala Rara Rarg Rdh10 Ret Rgma Rock2 Rps7 Sall1 Sall4 Sdc4 Sema4c Setd2 Sfrp1 Sfrp2 Shank3 Shh
Shroom3 Six1 Ski Sox11 Sox8 Sox9 Specc1l Spint1 Spint2 St14 Stil Stk3 Stk4 Sufu Tbxt Tctn1 Tead2 Tfap2a Tgfb1 Tgfb2 Tgif1 Tmed2 Tp63 Traf6 Trim71
Tsc1 Tsc2 Tulp3 Twist1 Vangl2 Vasp Wdr83 Wnt4 Wnt5a Wnt6 Wnt7b Wnt9b Zeb2 Zfp568 Zfp84 Zic2 Zic5
